Organism: Homo sapiens
Source: Enrichr library DepMap CRISPR GeneDependency CellLines 2023
Set type: genes whose CRISPR knockout reduces the fitness of a cancer cell line
Resource: https://depmap.org/

Genes (451):
AARS2, ACAD9, AIFM1, AKIRIN1, AKR1B15, ALG5, ALG8, ANKRD17, ANKRD49, AQP7, ARF1, ARF6, ARHGAP27, ARMC5, ARPC2, ATP23, ATP5ME, ATP5MG, ATP5PF, ATP6V0E1, ATXN10, AURKAIP1, B3GALT6, BAG6, BARD1,
BBLN, BIRC6, BLTP2, BMF, BRAT1, BRD2, BTAF1, C18ORF21, C1orf122, C1QBP, C2CD4D, C5orf15, CACNB3, CAMSAP2, CARM1, CASC3, CCDC22, CCS, CD151, CD276, CDK13, CDK6, CENPF, CEP135, CEP295,
CEP43, CEP55, CEP97, CEPT1, CFD, CHKA, CHM, CHTF18, CHTF8, CIT, CLPB, CMIP, CNOT2, CNOT7, CNPY2, COA5, COA7, COG7, COMMD3, COX11, CSH2, CTDNEP1, CXXC1, CYC1, DCP2,
DDA1, DDN, DMRTB1, DNAJA1, DNAJB1, DNAJB6, DNAJC2, DNLZ, DOLPP1, DPH6, DPM3, DRAP1, DYNC1LI2, EAF1, EARS2, EGFR, EGR4, EHMT2, EIF3L, EIF5B, ELAVL1, EMSY, ENPP7, ENSA, ENTREP3,
EPC1, EPCAM, EPOP, ERBB2, ERBB3, EXOC8, EXT1, EXT2, EXTL3, FAAP100, FAF2, FAM222A, FARS2, FBXL12, FBXW10B, FIS1, FOXK1, FOXO3B, FPGS, FZR1, GADD45GIP1, GANAB, GATAD1, GCN1, GDI2,
GFM2, GGNBP2, GJA3, GLMN, GLRX5, GMNN, GOLGA8N, GON4L, GPX8, GTSE1, H1-2, H2AC21, H2AC25, H2AC7, H2AC8, H2BC3, H3C4, HAP1, HAPLN2, HAPLN4, HARS2, HDAC8, HECTD1, HIGD2A, HIKESHI,
HJV, HNRNPA1, HNRNPA1L2, HNRNPA2B1, HNRNPF, HPCAL4, HSD17B10, HSF1, HSP90AA1, IBA57, ICE2, IFRD2, IGF1R, IGLON5, ILK, INS, INTS10, ISYNA1, ITGA1, ITGA2B, ITGA3, ITGB1, JUNB, KCND3, KCNK4,
KDM5A, KDM8, KIF18B, KIF22, KIF2C, KLF5, KNTC1, KRT33A, KRT83, KRTCAP2, KRTDAP, KXD1, LAMTOR4, LARP4, LARP7, LARS2, LCE3A, LDB1, LDLR, LEMD3, LENG8, LGALS9B, LIAS, LIN54, LIN7C,
LLPH, LRRC37B, LST1, MAEA, MANF, MARCHF5, MAST1, MAST2, MBTD1, MCMBP, MED10, MED15, MED19, MED23, MED24, MED25, MED7, MEMO1, METTL1, MIB1, MIIP, MIPEP, MRE11, MRPL12, MRPL16,
MRPL18, MRPL2, MRPL23, MRPL24, MRPL44, MRPL46, MRPL47, MRPL48, MRPL51, MRPL52, MRPL9, MRPS18B, MRPS18C, MRPS2, MRPS26, MRPS27, MRPS35, MRPS6, MRPS9, MSL1, MTRF1L, MZF1, NASP, NCKAP1, NCOR1,
NDE1, NDUFA8, NDUFS2, NEK9, NFRKB, NIPBL, NOA1, NRDC, NSMCE1, NSUN4, NUP35, NUP58, OR1D5, OR7G2, OR8A1, OST4, OTUD5, PAEP, PCGF2, PCM1, PCSK9, PDCD5, PDCD6IP, PDCL, PDZK1,
PEX11B, PFDN4, PGRMC2, PHF12, PI4KB, PIK3CA, PIK3R4, PITRM1, PNISR, POC1A, POLE3, POLR2M, POM121, POU2F1, PPA2, PPME1, PPP1R35, PRDM10, PRKACA, PRKRIP1, PRORP, PRUNE1, PSTK, PTBP1, PTK2,
PTTG1, PUM1, PXN, PYURF, RAB10, RAB11FIP4, RAB6A, RAB7A, RABL2A, RALBP1, RARA, RARS2, RCC1L, RELA, REM1, REXO2, RGP1, RHBDF1, RHOA, RHOBTB3, RIF1, RMND5A, RNF168, RNF41, RPRD1B,
RPUSD3, RPUSD4, RRAGA, RRAGC, RTRAF, SACK1D, SAMD4A, SCNM1, SEC62, SEMA4B, SETD2, SETD5, SETDB1, SETX, SGPP1, SHC1, SHISAL2A, SLC16A11, SLC25A28, SLC25A38, SLC25A51, SLC35B2, SLC35D1, SLIRP, SMARCD1,
SMURF2, SNAI2, SNRPA, SOS1, SP7, SPAG5, SPATA31A3, SPNS1, SRSF4, SSBP1, SSBP3, SSR2, ST3GAL1, STAT5B, STIP1, STT3A, STX4, SUGP2, SUZ12, SVBP, SYNCRIP, SYNPO2L, TACC3, TADA2A, TAF1D,
TAF6L, TBL1XR1, TEKT2, TEKT4, TEN1, TFAP4, TGFBRAP1, THOC6, THUMPD1, TIMM17A, TIMM8A, TIMMDC1, TIPARP, TIPRL, TMCO6, TMEM165, TMEM178A, TMEM89, TNNT2, TNPO1, TOMM70, TOX4, TP63, TPRKB, TRAF2,
TRIM9, TRIP13, TRIR, TRNAU1AP, TRUB2, TSEN34, TSPYL5, TUBB4B, TUBD1, TUBE1, TUBG2, TXNRD1, UBA5, UBA6, UBE2H, UBE2K, UBE2S, UBE2V1, UBIAD1, UBR5, UFC1, UFL1, UFM1, UQCR10, UQCRB,
UQCRQ, USP1, USP19, VCPIP1, VDAC2, VMA21, VPS29, VPS39, VPS4A, VPS52, VPS54, WASHC5, WDR26, WDR48, WDR73, WRAP73, XRCC4, YME1L1, YWHAG, ZC3H10, ZFP36L1, ZMYND8, ZNF593, ZNF622, ZRANB1,
ZRANB2

Set: UPCI-SCC-116
